Organism: Mus musculus
Source: miEAA, miRTarBase mature

microRNAs (2):
mmu-miR-26a-5p, mmu-miR-301b-3p

microRNA set: Dcun1d2
